# Meckel syndrome 6

Organism: Mus musculus
Source: Alliance of Genome Resources disease annotations
Evidence codes: IEA electronic annotation

A Meckel syndrome that has material basis in an autosomal recessive mutation of the CC2D2A gene on chromosome 4p15.32.

Associated genes (1):
- Cc2d2a (coiled-coil and C2 domain containing 2A): implicated via orthology, IEA based on CC2D2A (Hsa)

Identifier: DOID:0070120
Synonyms: Meckel-Gruber syndrome, type 6; Meckel syndrome, type 6; MKS6
Parent terms: is a Meckel syndrome; is a polycystic kidney disease; is a Encephalocele
